Gene set: CSNK1G3
Species: Homo sapiens
Database: Harmonizome dataset Pathway Commons Protein-Protein Interactions
Description: casein kinase 1, gamma 3. This gene encodes a member of a family of serine/threonine protein kinases that phosphorylate caseins and other acidic proteins. A related protein in the African clawed frog participates in the transmission of Wnt/beta-catenin signaling. Alternatively spliced transcript variants encoding multiple isoforms have been observed for this gene. [provided by RefSeq, Jul 2012] (NCBI Entrez Gene Database, 1456)
Link: http://www.ncbi.nlm.nih.gov/gene/1456
Set type: interacting protein
Association: protein-protein associations from low-throughput or high-throughput protein-protein interaction data
Measurement: association by data aggregation

Genes (232):
AAK1, ABL1, ABL2, ACOX3, ACTB, ACTN4, ACVR1, ACVR1B, ACVR2B, ADAM28, ADCK1, ADK, AFF4, AHRR, ALDOA, ALPK3, ANAPC5, ANAPC7, ANP32A, ANXA2, AP2A1, AP2B1, AP2M1, ARAF, ARR3,
ARRB1, ARRB2, ATAD3B, ATF2, ATM, ATP5F1A, ATP5F1B, ATP5F1C, ATR, AURKA, AURKB, AZI2, BLK, BMP2K, BMPR1A, BRAF, BRD3, BRD4, BTK, C2CD5, CAD, CALM1, CAMK2A, CAMK2B, CAMK2D,
CAMK2G, CAMKK2, CCNH, CDC42, CDK1, CDK12, CDK2, CDK3, CDK5, CDK7, CDK9, CLK1, COQ8A, CSK, CSNK1A1, CSNK1A1L, CSNK1D, CSNK1E, CSNK1G1, CSNK1G2, CSNK2A1, CSNK2A2, CSNK2B, DACT1, DBNDD2,
DCK, DCTPP1, DDR1, DOK1, DOK2, DVL1, DVL2, DVL3, DYRK1A, EIF2AK1, EIF2AK4, EIF3J, ELAVL1, EPHA2, EPHA5, EPHA7, EPHB1, EPHB2, EPHB3, EPHB4, FER, FES, FGFR1, FGR, FOXO1,
FRYL, FYN, G3BP1, GAK, GAPVD1, GFPT1, GLI2, GRAMD1A, GSK3A, GSK3B, HCK, HIPK1, HRNR, HSP90AB1, IGF1R, INPPL1, INSR, JAK1, JAK2, KIT, LIMK1, LIMK2, LSM14A, LYN, MAP2K2,
MAP3K1, MAP3K11, MAP3K2, MAP3K3, MAP3K4, MAP4K2, MAP4K5, MAPK1, MAPK14, MAPK15, MAPK3, MAPK6, MAPK9, MARK2, MARK3, MARK4, MELK, MLLT1, MNAT1, MTOR, NCK2, NEK11, NEK9, NFATC2, NLK,
NQO2, NSF, NTRK1, PAK4, PDE4A, PDHA1, PDPK1, PHKG2, PIK3C2A, PIP4K2C, PKMYT1, PKN1, PKN3, PLK1, PLK4, PPP1R14A, PRKAA1, PRKAB1, PRKAB2, PRKCA, PRKCB, PRKCD, PRKCG, PRKCQ, PRKD2,
PRKDC, PTK2, PTK2B, PTPN18, RAC1, RIPK2, ROCK2, RPS6KA1, RPS6KA2, RPS6KA3, RPS6KA4, RPS6KA6, SACK1A, SAG, SEC16A, SFN, SGK1, SHC1, SIK2, SIK3, SLK, SNCA, SPEG, SRC, SRRM2,
SSB, STK16, SYK, TANK, TAOK1, TAOK3, TBK1, TBKBP1, TEC, TESK2, TGFBR1, TMEM94, TMX1, TNFRSF14, TNIK, TNK1, TNK2, TP53, TRIM28, TTN, TUBA1B, TYK2, UBC, ULK3, WEE1,
YES1, YWHAB, YWHAE, YWHAG, YWHAH, YWHAQ, YWHAZ
